GO term: homologous recombination
Species: Saccharomyces cerevisiae S288C
Database: Gene Ontology annotations
Description: A DNA recombination process that results in the exchange of an equal amount of genetic material between highly homologous DNA molecules.
Identifier: GO:0035825
Synonyms: interchromosomal DNA recombination; interstrand DNA recombination
Parent terms: is a DNA recombination
Child terms with annotated genes: gene conversion (9); reciprocal homologous recombination (64)
Aspect: biological process
Evidence codes: IEA electronic annotation; IMP mutant phenotype; NAS non-traceable author statement

Genes annotated directly (12):
- SPO16 (Spo16p): involved in, NAS PMID:18297071
- HUR1 (Hur1p): involved in, IMP PMID:28987344
- CST9 (SUMO ligase CST9): involved in, NAS PMID:18297071
- SPO22 (Spo22p): involved in, NAS PMID:18297071
- ZIP1 (Zip1p): involved in, NAS PMID:28642366
- TOP3 (DNA topoisomerase 3): involved in, IEA
- HOP1 (Hop1p): involved in, NAS PMID:28642366
- RED1 (Red1p): involved in, NAS PMID:28642366
- GMC2 (Gmc2p): involved in, NAS PMID:28642366
- ZIP2 (Zip2p): involved in, NAS PMID:18297071
- NEJ1 (Nej1p): involved in, IMP PMID:31390569
- ECM11 (Ecm11p): involved in, NAS PMID:28642366

Complexes and other annotated entities (2):
- Synapsis initiation complex: involved in, NAS PMID:18297071
- Synaptonemal complex: involved in, NAS PMID:28642366

Further genes annotated to more specific terms (61):
- CDC5 (polo kinase CDC5)
- CDC7 (serine/threonine protein kinase CDC7)
- DMC1 (recombinase DMC1)
- EXO1 (Rad2 family nuclease EXO1)
- FUN30 (DNA-dependent ATPase FUN30)
- HFM1 (DNA helicase)
- HO (Hop)
- HOP2 (Hop2p)
- MCM21 (Mcm21p)
- MEC1 (protein kinase MEC1)
- MEI5 (Mei5p)
- MER1 (Mer1p)
- MHF1 (Mhf1p)
- MHF2 (Mhf2p)
- MLH1 (mismatch repair ATPase MLH1)
- MLH2 (mismatch repair protein MLH2)
- MLH3 (mismatch repair protein MLH3)
- MMS4 (Mms4p)
- MND1 (Mnd1p)
- MND2 (Mnd2p)
- MRE11 (MRX complex nuclease subunit)
- MSC1 (double-strand break repair enhancer MSC1)
- MSC3 (Msc3p)
- MSC6 (Msc6p)
- MSC7 (meiotic recombination directing protein)
- MSH2 (mismatch repair ATPase MSH2)
- MSH4 (MutS family protein MSH4)
- MSH5 (MutS family protein MSH5)
- MUS81 (Mus81p)
- NDJ1 (Ndj1p)
- PCH2 (Pch2p)
- POL2 (DNA polymerase epsilon catalytic subunit)
- RAD1 (ssDNA endodeoxyribonuclease RAD1)
- RAD17 (Rad17p)
- RAD24 (Rad24p)
- RAD27 (multifunctional nuclease RAD27)
- RAD51 (recombinase RAD51)
- RAD52 (recombinase RAD52)
- RAD54 (DNA-dependent ATPase RAD54)
- RAD55 (putative DNA-dependent ATPase RAD55)
- RDH54 (DNA-dependent ATPase RDH54)
- REC102 (Rec102p)
- REC104 (Rec104p)
- REC107 (Rec107p)
- REC114 (Rec114p)
- REC8 (Rec8p)
- RFA1 (replication factor A subunit protein RFA1)
- RFA2 (Rfa2p)
- RFA3 (Rfa3p)
- RIM4 (Rim4p)
- RMR1 (Rmr1p)
- SAE2 (ssDNA endodeoxyribonuclease SAE2)
- SAE3 (Sae3p)
- SEN1 (DNA/RNA helicase SEN1)
- SGS1 (ATP-dependent DNA helicase SGS1)
- SKI8 (SKI complex subunit WD repeat protein SKI8)
- SLX4 (Slx4p)
- SMC3 (cohesin subunit SMC3)
- SOH1 (mediator complex subunit SOH1)
- SPO11 (DNA topoisomerase (ATP-hydrolyzing))
- TOP2 (DNA topoisomerase 2)
